Transcription factor: ZNF140 (zinc finger protein 140)
Species: Homo sapiens
Database: ChEA3 tissue library, lung
Content: genes co-expressed with the factor in samples of this tissue

Co-expressed genes (300):
CREB1 TMEM260 MTERF1 ATF2 ZNF174 LCORL ZNF518A ZNF254 PGGT1B GPN1 ZNF417 ZFP90 ZSCAN32 KIF27 SUPT20H PDXDC2P RAB28 KCNJ13 ZNF627 ZNF559-ZNF177 ZCCHC7 ZNF267 WRN ERCC6L2 CCNT2
MARCHF7 RBM4B ZNF141 AC092835.2 HIBCH TANK ZNF718 RP11-134E15.1 SAA2-SAA4 ERLEC1P1 ZNF14 BMS1P4 RP11-43F13.1 HMGN2P15 CENPC TMEM161B ZNF451 LMO7DN FTCDNL1 BMS1P2 C3orf38 YTHDF3 ZNF614 ZNF816 RP11-697N18.3
PIBF1 RP11-157L3.6 ALG6 SMG1P6 RNFT1 NT5DC1 RP11-834C11.7 PPP1R2 ZNF75D ZNF10 TPBGL RP11-504P24.3 SEC22B ZNF512 MORC3 TMF1 PRPF18 PGBD4P3 AP4B1 HMGN2P35 ST7 ZNF195 RP11-111F5.5 ZNF550 MIPEPP3
TMED11P TAS2R12P FAM91A1 AASDH CTD-2562G15.2 ABHD16A ERVK3-1 STRIP1 LRIF1 NOTCH2NLA GJA9 ZDHHC4P1 AC092798.2 AF011889.5 RMDN2 BP-2189O9.2 LTN1 ZBTB1 CTC-527H23.1 ZNF586 SNX13 CASP8AP2 RAB18 C6orf47 MYNN
LAP3 SYNJ2BP-COX16 RP3-465N24.5 BMS1P21 UGT2B17 ADAM20 BMS1P7 TMEM209 RP11-419C5.2 ARMCX5 HAPSTR1 RPL23AP34 GNRHR MYSM1 AGAP5 ZNF420 MRPS30 IDI2 HMBOX1 ZNF573 OR7E101P RP11-113C12.4 RP11-403I13.4 RPS21P4 RP11-368M16.7
WDR89 TTC21B NBPF1 KRT18P12 AQP2 RP11-23J9.7 RP11-100G15.12 RP11-15H20.8 ARK2N RP11-260N14.1 FAM238A ANKRD20A2P RP11-184J23.2 ZBTB32 AKTIP PDE4DIPP4 HCG27 SHQ1 FAM25A ACKR5 C1QTNF3-AMACR RP1-172H20.4 ORMDL1 RP11-1280N14.3 IMPA1P1
AC004381.8 ZNF845 UHRF2P1 SMURF2P1 SLC71A3P RP11-146B14.1 THOC1 SERGEF RP11-236F9.2 POLR1H TAS2R64P CTD-2285G11.1 OR2A42 ZNF805 AC007283.4 RP11-343C2.9 TRMT13 RP11-96L14.7 SF3B1 CEP57 COX7BP2 IGHE PARGP1 ADAM21 NT5C1B
NUS1P2 GPATCH2L TENT2 BMS1P3 OR5BK1P AC090774.2 OR5E1P AL365273.1 RP11-343C2.7 TNNI3K XX-FW81066F1.2 IFT70A CCDC196 WASHC2FP DEPTOR MED28P8 RSU1P3 VENTXP6 RP11-307N16.6 RP11-248C1.3 ZNF761 RP11-605P22.1 ENPP7P5 LRRC40 NR2C1
PRR13P1 AC093063.2 RP11-477J21.2 RP11-613H2.1 TEN1 RP11-211G3.2 GCSHP3 GCFC2 SIGLEC22P RP11-84A14.6 TMED6 MRPL35P3 CSPG4P5 RP11-402G3.5 RP11-848G14.2 CEPT1 RP11-141C7.2 RP5-937E21.8 ESRRAP2 RHOXF1P1 OR52V1P GPR79P RP11-3K24.3 OR2A1 XXBAC-BPG181B23.6
KIZ OR52H2P CTD-2649C14.1 ULK4 TIA1 RP11-481L19.2 OR8T1P RP11-27I1.4 RP11-295P9.13 RP11-741G21.1 DEFB109B KIAA0040 RP13-228J13.10 RP13-210D15.4 RP11-481L19.3 TSTD3P RP4-665N4.4 CYP4A26P GUSBP1 THOC2 CLDN34 RP11-303G3.6 MKLN1 CTC-312O10.2 FXYD6-FXYD2
AC009120.3 TRIM26BP RP11-403I13.9 PAXBP1 LGALS9DP RP11-131M6.1 COG6 RP11-50E11.2 DPPA2P4 MCPH1 AC131097.4 LRRC37BP1 DPYS CD58 PDZK1P1 HMGN2P28 RP11-15B24.3 EIF2AK3 UFL1 PABPC5 TPTE2P5 PTP4A1P6 RP11-1277A3.2 RP11-81A22.5 OR10AB1P
SAA4 RPL18P10 CR848007.2 RP11-495P10.10 PLGLB2 RP11-166N6.3 COPS5 CTC-250P20.2 RP11-192N10.2 IRF5P1 RNF186 PZP2P BCRP1 LINC01347 RP11-586K12.13 ZNF654 KRT18P60 SAA2 POLR1HASP RP11-231C14.6 AC007272.3 TRMT44 PEX13 AC055876.1 ACSM5P1
